Organism: Homo sapiens
Source: TFLink, small- and large-scale evidence

Targets (1):
DSG4

Transcription factor: FOXN1 (forkhead box N1)
